hereditary spastic paraplegia 55
Homo sapiens, Alliance of Genome Resources disease annotations

A hereditary spastic paraplegia that has material basis in mutation in the C12ORF65 gene on chromosome 12q24.

Identifier: DOID:0110807
Synonyms: autosomal recessive spastic paraplegia 55; autosomal recessive spastic paraplegia type 55; SPG55
Parent terms: is a autosomal recessive disease; is a hereditary spastic paraplegia
Evidence codes: IAGP association of genotype and phenotype

Associated genes (1):
- MTRFR (mitochondrial translation release factor in rescue): implicated, IAGP
